Organism: Canis lupus familiaris
Source: Gene Ontology annotations
Aspect: biological process
Evidence codes: IEA electronic annotation

Genes annotated directly (2):
- OAS1 (2'-5'-oligoadenylate synthetase 1): involved in, IEA
- OAS3 (2'-5'-oligoadenylate synthetase 3): involved in, IEA

GO term: negative regulation of chemokine (C-X-C motif) ligand 2 production
Any process that stops, prevents or reduces the frequency, rate or extent of chemokine (C-X-C motif) ligand 2 production.
Identifier: GO:2000342
Synonyms: negative regulation of CXCL2 production; negative regulation of MIP-2 production; negative regulation of MIP2 production; negative regulation of SCYB2 production
Parent terms: is a negative regulation of chemokine production; is a regulation of chemokine (C-X-C motif) ligand 2 production
Regulates: negatively regulates chemokine (C-X-C motif) ligand 2 production
